Organism: Homo sapiens
Source: DSigDB
Evidence: Therapeutic Target Database

Drug s (4):
- GABRA1 (gamma-aminobutyric acid type A receptor subunit alpha1)
- PRKCE (protein kinase C epsilon)
- DHFR (dihydrofolate reductase)
- PDF (peptide deformylase, mitochondrial)

Inhibitor (2):
DHFR, PDF

Activator (1):
- PRKCE (protein kinase C epsilon)

Antagonist (1):
- GABRA1 (gamma-aminobutyric acid type A receptor subunit alpha1)

Compound: meprobamate
